RH-1
Homo sapiens, Harmonizome dataset Sanger Dependency Map Cancer Cell Line Proteomics

cell line derived from Ewing's Sarcoma Metastasis (Cell Model Passports, SIDM00427)

Link: https://cellmodelpassports.sanger.ac.uk/passports/SIDM00427
Set type: cell line
Association: gene-cell line associations by differential expression of genes across cell lines
Measurement: protein expression by mass spectrometry

Higher abundance (100):
ACBD6, ANKLE1, ARL3, ATXN10, ATXN2L, BOLA3, C12orf57, CASP7, CBR3, CCS, CD2BP2, CRABP1, CSRP1, DCTN2, DCTN3, DHX57, DNM1L, DOCK5, DOHH, DPYSL2, DSG2, EEF1D, EFNB1, EIF3K, EIF5B,
EML4, ENY2, FKBP4, GPKOW, HESX1, HMGN2, HSDL1, HSPA8, HYPK, IMPDH1, ISLR2, JPH1, KNSTRN, LARP1B, LARP4, LSM14A, LTV1, MAGI1, MIX23, MORF4L1, MTA3, NAA10, NAB2, NCAPH, NUDC,
PAK4, PAPSS1, PBDC1, PBK, PDCD2L, PDCD5, PDCL3, PDRG1, PDS5B, PEX5, PFDN4, PFDN5, POLR2F, POLR2I, PQBP1, PRADC1, PRRC2B, PTPRS, RANGAP1, RNF181, RPAP3, RPL15P19, SMC4, SMPD1, SNX12,
SNX18, SPC24, SPRYD7, SUGT1, SUMO2, SUPT4H1, SUPT5H, SYN1, TBCB, TBCC, TPT1, TSLIG2, TUBB4A, TXLNA, TXNDC9, UBA1, UBE2C, UBE2R2, UBL4A, UBL5, USP11, VIS1, WAC, WNK1, ZC3H8

Lower abundance (99):
UQCR10, RBM19, NUDT21, VPS13A, PYCR2, DCXR, DNAJC3, VN1R110P, CRTC1, ACY1, RABGGTA, ACADM, TMEM65, SIX4, AGRN, CSNK1A1, LOC105375028, BCKDHA, BCAT2, SCYL1, GPD2, SNRPD1, RAB5A, ZC2HC1A, ARMC8,
CMC2, NIPSNAP3A, HJURP, MAEA, LOC100129636, SACM1L, GOT2, ADGB, GNG12, EIF4A3, PHRF1, VPS53, SLC25A3, RANBP6, RNPS1, TGS1, ANAPC10, BAG5, SUCLG2, CCNK, GGCX, EXD2, KNTC1, SRFBP1, FARP2,
MAFG, RNASEH1, HARS2, TP53I11, ARL6IP5, IKBIP, GRP, DPM3, ABHD10, LYN, SARDH, SGPL1, RRP8, SH3KBP1, TTI1, TRAPPC1, LPP, SNX33, MED24, CNTNAP1, STXBP3, SDF2L1, ISOC2, KRT75, DPH2,
CACTIN, UTP23, ATP6V0D1, DCAKD, GPHN, UBAC2, STEAP4, OTULIN, TRIO, DDX31, CTR9, AGTRAP, PIGS, DHODH, ALG1, NUDT16L1, BCL2L1, CEPT1, PLXNA1, FAHD1, TEX10, TRA2B, ARL6IP1, HS2ST1
